# ZNF891 (zinc finger protein 891)

Organism: Homo sapiens
Source: ChEA3, GTEx co-expression library
Content: the 300 genes whose expression follows the factor's most closely across GTEx samples

Co-expressed genes (300):
ZNF573, ZNF570, POLK, ANKAR, RBM27, DDX50, CEP57L1, C19orf44, HCFC2, USP37, MTREX, JRKL, ESCO1, ABRAXAS1, AFG2A, TMA16, FANCM, SHPRH, ZNF567, TBCCD1, CASP8AP2, ZNF565, CFAP97, ZRANB3, MCPH1,
ZNF322, RBM12B, PIBF1, KIAA0586, ZNF790, ZNF70, PHOSPHO2, ERCC6L2, ENTPD1-AS1, DNAJC21, KATNA1, ZNF84, RTTN, ANAPC10, ZSCAN20, PRIMPOL, THAP6, UPF2, ZCWPW2, NEDD1, TMEM202-AS1, NUP35, GSTCD, SLC16A1-AS1, ERCC4,
ZNF829, KLHL11, ZNF280C, TTC27, RBM41, USP1, MAP7D3, ZNF555, UBR5, TPP2, ZNF264, LINC02175, MCM8, ELAVL1, ZNF677, DIS3, ZNF527, ARIH1, DNAAF10, AGBL3, ZNF507, DCP1B, SCAF11, MTNAP1, TMF1,
NAA35, WDR70, RAB30-DT, KIAA1586, ZCCHC4, VIRMA, ZSCAN21, UFSP2, SAAL1, DCAF10, SYNJ2BP, GEMIN2, KLHL20, ZEB1-AS1, MED7, SUPT3H, SLAIN2, PHF20, SASS6, ANAPC1, GPN3, MGA, SDAD1P1, TRMT5, MSH6,
ANKRD61, SIRT1, MYO9A, POLR2D, ZNF567-DT, ZNF283, ZNF766, CCDC59, PCGF6, EXOSC9, ZNF35, IFT74, FIRRM, IFT81, FIP1L1, NAF1, NUP160, GUSBP2, CDC5L, POLR3D, ZC3H10, ZSCAN12, TBP, INVS, SRSF10,
TLK2, LTN1, EXOSC3, TIPIN, ZBTB38, SUV39H2, MORC2, ZBTB26, METTL14, NUP88, MTX3, ZNF569, ST7L, IRAK1BP1, EXOSC8, CEBPZ, DDX10, USP34, FAM227B, CEP350, TAF1A, RAD50, PMS1, TIGD7, CCT7,
CDC73, ZSCAN23, LYRM4-AS1, RALGAPA1P1, POLR3C, SNAPC3, DNAJC24, TXNRD3, ZNF383, SDAD1, SLC60A2, YY2, ZNF420, GMPS, NUP153, CWC27, LATS2, TMSB15B, TAF5, MYNN, KLHL27, ZNF17, ZNF543, TENT4B, KRR1,
EDRF1, NME7, SENP8, WDCP, UBA2, POLA1, ZNF778, POLH, ZNF623, POT1, ALG10B, MLLT10, C10orf88, GPR135, DYM, NFATC3, ASXL2, TFDP2, CWC22, RPP38, STAG1, TTF1, ANKRD36B, FAM114A2, MKRN2,
ICE1, GPATCH2L, APOOL, UTP6, GTF2H1, IPO5, PYROXD1, PBRM1, CUL1, CEP85L, NUFIP1, MTDH, RNF214, TEX10, CEP135, SMYD4, ODC1, ZNF239, YBX1, STT3B, C4orf36, AHCTF1, ZNF614, ITGB3BP, ZNF665,
LIG3, ZNF318, FBXO22, CEP162, C4orf46, TFAM, PRMT9, PCID2, CEP76, LINC00630, CDKL3, SPATA25, IMMP2L, ZNF805, SMC3, FKBP7, COPS2, HEATR1, USP25, ATP23, RIOK1, CCDC18, CEP152, GID4, ZFP30,
ZNF148, UBR1, CAPN7, TPR, ATRIP, RFXAP, PCDHGB3, TMEM9B, TOPORS, ZNF354C, NR2C2, TBC1D19, GIGYF2, TAS2R31, ZNF197, NUDCD1, ZNF644, THUMPD3, CEP120, ZNF563, OTUD4, PCM1, ZNF572, PSMC3IP, ZNF501,
CENPL, YEATS4, ALMS1, EDRF1-AS1, PURA, POLR1B, ALG11, PPIG, POLG2, FAM185A, ZNF850, DNAJC2, C5orf34, CEP295, NAA15, HMGXB4, DESI2, LINC00662, METTL16, GLUD1P3, ZNF627, RSF1, DNAJC9-AS1, ZPR1, RASSF8
